Organism: Mus musculus
Source: miEAA, GO Annotations indirect mature

microRNAs (1):
- mmu-miR-151-5p

microRNA set: negative regulation of T-helper 1 cell differentiation (GO:0045626)
